autosomal recessive chronic granulomatous disease 3
Danio rerio, Alliance of Genome Resources disease annotations

A chronic granulomatous disease characterized by that autosomal recessive inheritance has material basis in mutation in the NCF4 gene on chromosome 22q12.

Identifier: DOID:0070194
Synonyms: autosomal recessive CGD, cytochrome B-positive, type III; autosomal recessive chronic granulomatous disease cytochrome b-positive type III; CDG3; CGD3; chronic granulomatous disease, due to NCF4 deficiency; GRANULOMATOUS DISEASE, CHRONIC, AUTOSOMAL RECESSIVE, CYTOCHROME B-POSITIVE, TYPE 3
Parent terms: is a autosomal recessive disease; is a chronic granulomatous disease
Evidence codes: IEA electronic annotation

Associated genes (1):
- ncf4 (neutrophil cytosolic factor 4): implicated via orthology, IEA based on NCF4 (Hsa)
